MP_ABNORMAL_PRE_PRO_B_CELL_MORPHOLOGY
Mus musculus, MSigDB 2026.2.Mm, Mammalian Phenotype Ontology

any structural anomaly of a pro-B cell that CD45R/B220-positive, CD43-positive, HSA-low, BP-1-negative and Ly6c-negative. This cell type is also described as being lin-negative, AA4-positive, Kit-positive, IL7Ra-positive and CD45R-positive

Exact source: MP:0011814

Members (5):
Cxcr2 Flt3 Ikzf1 Runx1 Tle4
